Organism: Homo sapiens
Source: miEAA, miRTarBase mature

microRNAs (23):
hsa-miR-214-3p hsa-miR-222-3p hsa-miR-3158-3p hsa-miR-3619-5p hsa-miR-3667-3p hsa-miR-4292 hsa-miR-4308 hsa-miR-4526 hsa-miR-4691-5p hsa-miR-516a-3p hsa-miR-516b-3p hsa-miR-5193 hsa-miR-6132 hsa-miR-6510-5p hsa-miR-660-3p hsa-miR-670-5p hsa-miR-6734-3p hsa-miR-6749-3p hsa-miR-6791-5p hsa-miR-6792-3p hsa-miR-6836-5p hsa-miR-7162-5p hsa-miR-761

microRNA set: PIGQ
